Organism: Candida albicans SC5314
Source: Candida Genome Database phenotype annotations

Genes whose perturbation gives this phenotype (2):
- CAALFM_C503480CA (uncharacterized protein): null, homozygous diploid, competitive growth, required for the rapid onset of symptomatic disseminated candidiasis; kidneys exhibited similar path PMID:22438810
- HAP43 (Hap43p): null, homozygous diploid, classical genetics, decreased fungal burdens in the brains and kineys of infected mice PMID:21592964

Phenotype: virulence: delayed
The ability to cause disease in another organism.
